15277230-Table3
Homo sapiens, Enrichr library GeneSigDB

Study: PMID:15277230
Set type: gene signatures transcribed from tables of published papers
Resource: https://pubmed.ncbi.nlm.nih.gov/22110038/

Genes (10):
- NRXN3 (neurexin 3)
- ENC1 (ectodermal-neural cortex 1)
- ADAM23 (ADAM metallopeptidase domain 23)
- PPP1R1A (protein phosphatase 1 regulatory inhibitor subunit 1A)
- FOXG1 (forkhead box G1)
- ST8SIA5 (ST8 alpha-N-acetyl-neuraminide alpha-2,8-sialyltransferase 5)
- GREM2 (gremlin 2, DAN family BMP antagonist)
- CDSN (corneodesmosin)
- SORBS1 (sorbin and SH3 domain containing 1)
- OPCML (opioid binding protein/cell adhesion molecule like)
